Gene list: PMC8021191-pone.0249558.s006.xlsx-Gene sets-TGFBR3 DOWN ENG DOWN
Species: Homo sapiens
Database: Enrichr library Rummagene signatures
Study: PMC8021191
Set type: gene sets mined from supplementary tables of open-access papers
Resource: https://rummagene.com/

Labelled down (902):
GSS, ORC5, TRAIP, ONECUT2, HSPA4, SFXN4, RAD51, BRI3BP, ATP6V1C2, METTL2B, PODXL2, RPL22L1, SLC25A33, RPS7, BUB1B, MSMO1, DCTPP1, PTPMT1, DEPDC1, TIMM21, MRPL21, COX18, TEX30, OSER1, DTNB,
PSMD14, LBHD1, PTRH2, YARS2, METTL2A, ATIC, NDUFS3, SNRNP27, DBNDD1, EXOSC8, SPAG5, CCDC59, SRSF9, SNRPB2, ACTL6A, CCT4, MRPL37, HSPA1B, GLRX2, TARS2, ESCO2, DRG1, PCNA, ESRP1, ENY2,
TOMM40, FAM24A, CLPB, TXNDC17, MED19, DDT, SCOC, MRPL51, VBP1, GRSF1, EIF2B1, USP39, LSM5, NDUFB6, MCM2, SRPRB, MGST1, TROAP, GINS1, CHRNA5, ZC3HC1, SUPV3L1, CDC25A, YDJC, TMX2,
PPIL1, CCDC51, ILF2, E2F8, SSBP1, PDSS1, VPS72, HADH, LYSET, ACP1, POLE2, MAD2L1, CACYBP, NOL10, PSMA1, PPIA, EXOSC9, FBXW9, MRPL22, OTUB2, PTCD3, PARP2, DDX47, CYRIB, CKMT1A,
SMUG1, UCK2, POLG2, MKI67, TFB2M, PPME1, LSM12, LSM2, CISD1, EIF4G1, MRPL47, MAD2L1BP, DDTL, CDCA4, CDC6, DECR1, PARPBP, SFT2D1, UTP14A, PSMA4, PHB1, PSMD7, TERT, FARSB, EMG1,
PFDN6, OXSM, SMYD5, TONSL, MRPL44, LLGL2, PPA1, CLP1, POLDIP2, CNIH4, COX10, HMGB3, COPS5, CFAP20, FA2H, GRPEL1, PSMG1, THUMPD3, RHEB, GEMIN6, APOO, NEIL3, CRLS1, HMBS, EIF4E,
SPC25, KIFC1, HNRNPCL1, MRPL30, FKBP4, MPC2, GAR1, BLOC1S2, CENPW, PSPC1, NDUFB3, ACOT13, TOMM22, MRPL1, PAK6, CHMP5, TEX19, RAD51AP1, CHAF1B, IQGAP3, PRDX2, NIT2, MRPL3, MTHFD2, GPN3,
CSE1L, ARHGEF39, ENSA, ATP6V1E2, SIGMAR1, CDKN3, POC1A, KIF15, POLR3K, VPS45, PIP5K1A, COX7A2, HES6, UBE2T, PPID, HAUS5, CALM2, MFSD2B, ZWINT, AMZ2, ANAPC7, HDDC3, PDHA1, COQ5, WDR53,
KNOP1, PSMD3, CENPA, PSMD2, RFC4, PA2G4, CIAO1, FH, DNAAF5, MPLKIP, UQCRFS1, YTHDF1, MCTS1, NECAB3, HSPD1, ZNHIT3, CBS, LRP8, OIP5, SLC29A2, GOLT1B, GOT2, RAC3, FBXO43, VRK1,
RPLP0, DPH2, ENOPH1, PLGRKT, CAGE1, CENPU, METTL5, KIF2C, ATPAF1, PSMA2, EIF2AK1, EME1, AHCY, RUMY2, WDR74, SND1, APEX1, CNOT10, FAM162A, PLEKHB2, GTSE1, CTSV, TOP2A, POLA2, CCNB1,
COQ2, BOLA3, NARF, NUDT5, NIP7, UBE2V2, HTATIP2, MAPK13, MRPS10, THOC3, PKP3, SMG5, DDX28, NDUFV2, TOMM34, MRPS35, TTC9C, POLR2K, PRC1, CCT5, ERH, LSR, BNIP1, COA5, GTF2F2,
MRPL35, EFTUD2, ILKAP, POP4, MRPL42, DAP3, GNPNAT1, NDUFS2, NOP2, DNAJA3, HSBP1, FASN, IMMT, SFXN1, MDH1, CENPM, KIF11, TXNL1, SIRT5, NSUN5P2, DNAJC19, ETFA, NAE1, PPM1G, PUF60,
TDRKH, NDUFB9, UBE2C, TACO1, RUVBL1, CHEK1, CWC15, UTP14C, NSUN5, PRDX6, HDDC2, LIG1, VAPB, CHCHD1, PFDN4, LACTB2, METTL23, CENPI, SS18L2, LRR1, FUCA2, NHP2, AP1M2, TPD52, BRIX1,
SUMO1, POLQ, MTX2, NR2C2AP, GNL3, UNG, MRPS17, PTDSS1, STIP1, CHAF1A, VPS25, AACS, RPL39, TIGD3, DTD1, EXOSC5, GHITM, UBE2NL, NUDT19, RFC5, PCBD1, RAE1, F12, GTPBP3, CHTOP,
TK1, UQCC1, HJURP, GOLT1A, FANCD2, RAN, TATDN1, CDC45, GEMIN2, HNRNPCL2, SPC24, UBL4A, SNRPD1, ORC6, KCMF1, WSB2, POLR1C, NCBP2L, POLD2, GMPS, NLE1, CMC2, TUBG1, CYC1, NOL6,
PSMC4, ARFIP2, CCNK, CCNF, CCNB2, CCDC43, TIMM9, MND1, RDM1, HINT1, CCNE1, TBC1D7, ANP32B, CDCA5, SNRPC, COPZ1, RHNO1, EPCAM, HARBI1, SYNE4, MSTO1, IFRD1, KNSTRN, DCUN1D5, MCM7,
GTF2E1, PGD, NOP16, MRPS18C, SNRPD2, TTLL12, SMS, EIF4A1, CCNA2, SRXN1, TRIM27, DBI, TMEM165, ANAPC10, EXO1, APH1A, RPN1, SSRP1, NIPA2, CPSF4, GOT1, OVOL1, HNRNPC, OCIAD2, ORC1,
IARS1, PRDM12, ARHGAP11A, FANCG, TIMMDC1, RNFT2, TMEM62, GTF3C5, EBNA1BP2, CS, STMN1, ZNF706, CENPO, ERCC6L, KIF18B, EIF3H, TMEM126B, POLB, GINS4, MAGOHB, TMEM126A, MRPS14, SLC35B1, CPSF3, LMNB1,
CDC25C, TWF1, DKC1, SUMO2, SAAL1, COPS3, PPCS, BET1, MRPL48, KIF23, CEP72, DCAF13, ELOVL6, ALKBH2, SNRPB, SLC25A39, ELL3, RFC3, ELMO3, RPP38, MIS18A, RAD23B, RABIF, RNPS1, RAD51C,
PDHX, CEP55, ECT2, SKA1, HMGN1, E2F1, ZWILCH, UBAC2, HEATR3, ALG8, NUF2, FAM24B, ABRACL, WDR62, DSN1, UQCRC2, CYB5B, SCO1, BZW2, CENPN, IGSF9, PSMA5, UQCRHL, BUD31, PIGW,
H2AZ1, NAT9, YEATS4, JAGN1, EIF2B5, SKIC8, PLK1, MTFR2, COX6C, ACAT2, CDC20, SLC35A2, DUSP12, FANCF, AURKA, MACROH2A1, RUMY1, UCHL3, CENPE, PDCD5, UQCRFS1P1, FASTKD3, HMGA1, NOP56, SLC50A1,
SRP9, PRR15L, NSDHL, VDAC3, PSAT1, GINS2, CDK1, AGK, CHCHD2P9, ENTPD6, NTPCR, HPRT1, UQCRB, PTTG2, TLCD1, E2F5, CENPL, PDCD2L, SF3B6, HYLS1, CRB3, SLC25A10, AURKB, NDUFAB1, MRPL33,
TSACC, PHF5A, SLC4A5, MOCOS, TICRR, COQ9, DDX23, YRDC, DBF4, NABP2, RPLP0P6, RRM2, MLF2, MARS2, TMEM106C, KIF20A, OXNAD1, ARPC1A, ORMDL2, CMSS1, WDR45B, TMEM69, AUNIP, TMEM60, FEN1,
GSKIP, USP5, GTF3A, TMEM41A, YWHAQ, BYSL, SUV39H2, LYAR, NCAPG2, TMEM14EP, CENPH, NOL11, FASTKD1, POLR2G, MRPL36, CMC1, ABCF2, TMEM186, EIF6, TSFM, MDH2, RRP12, MRPS7, ECE2, E2F2,
EXOSC2, RUMY3, PSMC3IP, MRPL4, RFC2, CORO2A, STIL, RITA1, CDC123, SNRPGP15, SLC5A6, MRPS12, CHCHD2, BCCIP, NUP93, CYCS, RNASEH2A, PSRC1, NUTF2, ELAVL1, NUP37, LSM1, PTS, PDCL3, PSMD11,
PGAM5, CCT6A, GAPDH, MELK, COX6B1, SNRPD3, NHSL3, PTGES3, PGAP2, GPT2, NAA11, SETD6, EPN3, PSTK, TMEM147, SNRPG, PTTG1, STOML2, AK2, PYCR1, CCT2, CCNE2, NFS1, CHCHD4, MRPS9,
TMA16, TCP1, NCBP2, DIABLO, ADI1, NDC80, MRPS28, TRIP13, ASNS, SHCBP1, HMGB2, CASP6, PSMD12, CCT7, TIMM50, PYGO2, SNRPF, TSEN54, PAFAH1B3, VMA12, NELFCD, RCCD1, CHEK2, NDUFA12, PSMD8,
CHCHD7, DYNLT2B, TBC1D31, PRDX1, CIAPIN1, TEFM, ZP3, PTPN2, BDH1, TFG, TRMT10C, DLGAP5, STK39, COA4, EFCAB11, LSM8, LDHA, AHSA1, RPAIN, RTN4IP1, FBXO5, PSMD10, MAL2, SEC61G, CCDC34,
RMI2, KLK15, PCGF1, CKS2, ZPR1, MRPL39, TXN, DPM1, NOA1, CKMT1B, HDGF, PCCB, METTL6, H2AC25, MPHOSPH6, PSMB2, GTF2E2, CDK16, ESPL1, IMMP1L, RPA3, SHMT2, TMEM14DP, COX5A, ADSL,
NSMCE2, MRPS23, RPL30, NUP85, TRAF4, NAA20, PPIF, TIMCC, EMC8, TMEM14B, MRPS5, GPN1, PDCD10, TIMM17A, HAX1, TXNL4A, LLPH, VDAC2, GMNN, HNRNPCL4, SLC25A3, PIGU, AAGAB, GNL2, CWF19L1,
AIMP2, CENPK, RPIA, MRPL15, VPS29, SMARCD2, UTP18, ERGIC3, HACL1, ACTR3B, EIF2S2, DPP3, EEF1E1, FANCI, NEK2, BUB3, DNAJC2, SMIM20, MTFR1, DHRS11, CTSL, RAD54L, SAMD10, SDHAF4, PSMA3,
AFMID, GPI, EIF4A3, MRPS22, TRIB3, TTK, UTP6, TMEM52, HEBP2, SAPCD2, TMEM70, EZH2, LRRC59, BUB1B-PAK6, CLNS1A, PXMP2, POLE3, SLC25A5, KRTCAP3, CSTF3, PFDN2, CKAP2L, SNUPN, PTTG3P, KIF22,
COX7B, NUDCD2, TXNDC9, EXOSC3, MAPKAPK5, TMEM177, MRPS16, CDCA3, PGK1, METTL1, RANBP1, CSTF2, TMEM14C, MRTO4, RPN2, MYO19, LAMTOR5, DPCD, UBE2N, MIX23, PBK, RPP40, PCYT2, TOMM6, RIPK2,
MAST1, UQCC2, PSME3, MYBL2, CBLC, HMMR, RMI1, POLR2H, MIEN1, ZC3H15, MRPL9, ZMYND19, POMP, TSG101, RNF34, INTS7, STAMBP, MKS1, FOXA1, ITGB3BP, ZNF207, GCSH, NIPSNAP1, STRAP, MRPL49,
CHCHD3, NQO1, BIRC5, VCF1, CLDN7, TFB1M, TPRKB, SRSF2, RUMY4, TARBP2, NUP88, MTCH2, MORF4L2, TIMELESS, GTF2A2, UQCRH, VDAC1, PHB2, NTAQ1, PSMC2, NDUFAF5, PDCD2, MRRF, DNA2, UNC50,
ADK, BLM, MRPL13, COX7A2P2, MCM4, SNRPE, LSM4, DSCC1, AIMP1, CDCA8, MITD1, DUS4L, KDF1, ERAL1, MYCBP, WDR77, SUCLG1, ALYREF, ASF1B, EED, SDHAF3, FLAD1, NDUFAF4, PRIM2, RAB25,
ABCF2-H2BK1, NCAPG
